# autosomal recessive nonsyndromic deafness 84A

Organism: Homo sapiens
Source: Rat Genome Database disease ontology annotations
Evidence codes: IAGP association of genotype and phenotype

An autosomal recessive nonsyndromic deafness that is characterized by prelingual onset with moderate to profound, progressive hearing loss and has material basis in mutation in the PTPRQ gene on chromosome 12q21.

Genes annotated directly (1):
- PTPRQ (protein tyrosine phosphatase receptor type Q): IAGP from ClinVar; IAGP from OMIM; IAGP from ClinVar PMID:20346435; 2 more

Identifier: DOID:0110529
Synonyms: autosomal recessive deafness 84; autosomal recessive deafness 84A; AUTOSOMAL RECESSIVE NONSYNDROMIC HEARING LOSS 84A; DEAFNESS, AUTOSOMAL RECESSIVE 84A, WITH VESTIBULAR DYSFUNCTION; DFNB84; DFNB84A
Parent terms: is a autosomal recessive nonsyndromic deafness
